Organism: Homo sapiens
Source: Enrichr library Jensen COMPARTMENTS
Set type: proteins located in a subcellular compartment
Resource: http://compartments.jensenlab.org/

Genes (87):
- PC (pyruvate carboxylase)
- TXN (thioredoxin)
- HSPB8 (heat shock protein family B (small) member 8)
- AP4M1 (adaptor related protein complex 4 subunit mu 1)
- DECR1 (2,4-dienoyl-CoA reductase 1)
- PXT1 (peroxisomal testis enriched protein 1)
- ADAMTS2 (ADAM metallopeptidase with thrombospondin type 1 motif 2)
- RUNX1T1 (RUNX1 partner transcriptional co-repressor 1)
- PPP1R14A (protein phosphatase 1 regulatory inhibitor subunit 14A)
- MT-CO3 (mitochondrially encoded cytochrome c oxidase III)
- SH3TC2 (SH3 domain and tetratricopeptide repeats 2)
- PRDM10 (PR/SET domain 10)
- FAAH (fatty acid amide hydrolase)
- MT-CYB (mitochondrially encoded cytochrome b)
- TP63 (tumor protein p63)
- C4B (complement C4B (Chido/Rodgers blood group))
- APEX1 (apurinic/apyrimidinic endodeoxyribonuclease 1)
- GPR152 (G protein-coupled receptor 152)
- CYP26A1 (cytochrome P450 family 26 subfamily A member 1)
- HCCS (holocytochrome c synthase)
- FDFT1 (farnesyl-diphosphate farnesyltransferase 1)
- LINC-ROR (long independently transcribed non-coding RNA, regulator of reprogramming)
- EPHA2 (EPH receptor A2)
- ITPA (inosine triphosphatase)
- ARPP21 (cAMP regulated phosphoprotein 21)
- CLPP (caseinolytic mitochondrial matrix peptidase proteolytic subunit)
- SPATS1 (spermatogenesis associated serine rich 1)
- UBE2K (ubiquitin conjugating enzyme E2 K)
- OVGP1 (oviductal glycoprotein 1)
- ALAD (aminolevulinate dehydratase)
- TPT1 (tumor protein, translationally-controlled 1)
- YME1L1 (YME1 like 1 ATPase)
- CCL7 (C-C motif chemokine ligand 7)
- AKTIP (AKT interacting protein)
- TMF1 (TATA element modulatory factor 1)
- ASIC3 (acid sensing ion channel subunit 3)
- MGAM (maltase-glucoamylase)
- MICAL1 (microtubule associated monooxygenase, calponin and LIM domain containing 1)
- SERPINB5 (serpin family B member 5)
- FDPS (farnesyl diphosphate synthase)
- HSPA4 (heat shock protein family A (Hsp70) member 4)
- SRP54 (signal recognition particle 54)
- PIPOX (pipecolic acid and sarcosine oxidase)
- RNH1 (ribonuclease/angiogenin inhibitor 1)
- TXK (TXK tyrosine kinase)
- CYP24A1 (cytochrome P450 family 24 subfamily A member 1)
- CPA2 (carboxypeptidase A2)
- CCL8 (C-C motif chemokine ligand 8)
- TAP1 (transporter 1, ATP binding cassette subfamily B member)
- XK (X-linked Kx blood group antigen, Kell and VPS13A binding protein)
- SHMT1 (serine hydroxymethyltransferase 1)
- FES (FES proto-oncogene, tyrosine kinase)
- NFS1 (NFS1 cysteine desulfurase)
- C4A (complement C4A (Chido/Rodgers blood group))
- TRO (trophinin)
- MYBPH (myosin binding protein H)
- EFS (embryonal Fyn-associated substrate)
- HOXC6 (homeobox C6)
- TYRP1 (tyrosinase related protein 1)
- SHMT2 (serine hydroxymethyltransferase 2)
- HMOX2 (heme oxygenase 2)
- BFSP2 (beaded filament structural protein 2)
- ITGA2 (integrin subunit alpha 2)
- CPA1 (carboxypeptidase A1)
- FDXR (ferredoxin reductase)
- GPX5 (glutathione peroxidase 5)
- CAT (catalase)
- RBSN (rabenosyn, RAB effector)
- TRIT1 (tRNA isopentenyltransferase 1)
- SLC25A5 (solute carrier family 25 member 5)
- MN1 (MN1 proto-oncogene, transcriptional regulator)
- SMAD4 (SMAD family member 4)
- COLEC12 (collectin subfamily member 12)
- ATP7A (ATPase copper transporting alpha)
- DNPH1 (2'-deoxynucleoside 5'-phosphate N-hydrolase 1)
- STAC3 (SH3 and cysteine rich domain 3)
- LY6K (lymphocyte antigen 6 family member K)
- SPTA1 (spectrin alpha, erythrocytic 1)
- OPHN1 (oligophrenin 1)
- PAF1 (PAF1 component of Paf1/RNA polymerase II complex)
- KLHDC2 (kelch domain containing 2)
- KRT86 (keratin 86)
- DYRK1A (dual specificity tyrosine phosphorylation regulated kinase 1A)
- NME4 (NME/NM23 nucleoside diphosphate kinase 4)
- NFU1 (NFU1 iron-sulfur cluster scaffold)
- SCGB1D4 (secretoglobin family 1D member 4)
- HTRA1 (HtrA serine peptidase 1)

Set: Photosystem II oxygen evolving complex
